# positive regulation of epithelial cell migration

Organism: Sus scrofa
Source: Gene Ontology annotations
Aspect: biological process
Evidence codes: IBA biological aspect of ancestor; IEA electronic annotation; ISS sequence or structural similarity

Any process that activates or increases the frequency, rate or extent of epithelial cell migration.

Genes annotated directly (8):
- CTSH (cathepsin H): involved in, ISS; IEA
- PLCG1 (phospholipase C gamma 1): involved in, IBA; IEA
- PLCG2 (phospholipase C gamma 2): involved in, IBA; IEA
- PPM1F (protein phosphatase, Mg2+/Mn2+ dependent 1F): involved in, ISS; IEA
- SOX9 (SRY-box transcription factor 9): involved in, IEA; ISS
- TGFB2 (transforming growth factor beta 2): involved in, ISS
- VIL1 (villin 1): involved in, IEA; ISS
- VIM (vimentin): involved in, ISS

Genes annotated directly: involved in, IEA (12):
- CAPN7 (calpain 7)
- DOCK5 (dedicator of cytokinesis 5)
- FGF10 (fibroblast growth factor 10)
- HDAC6 (histone deacetylase 6)
- HIF1A (hypoxia inducible factor 1 subunit alpha)
- IFNG (interferon gamma)
- INSL3 (insulin like 3)
- PRKCE (protein kinase C epsilon)
- RAB11A (RAB11A, member RAS oncogene family)
- RAB25 (RAB25, member RAS oncogene family)
- RTN4 (reticulon 4)
- SRC (SRC proto-oncogene, non-receptor tyrosine kinase)

Further genes annotated to more specific terms (8):
- ADAM9 (ADAM metallopeptidase domain 9)
- ARF6 (ADP ribosylation factor 6)
- EPB41L4B (erythrocyte membrane protein band 4.1 like 4B)
- FGF7 (fibroblast growth factor 7)
- HBEGF (heparin binding EGF like growth factor)
- MAPRE2 (microtubule associated protein RP/EB family member 2)
- MMP9 (matrix metallopeptidase 9)
- MTOR (mechanistic target of rapamycin kinase)

Identifier: GO:0010634
Parent terms: is a regulation of epithelial cell migration; is a positive regulation of cell migration
Regulates: positively regulates epithelial cell migration
Child terms with annotated genes: positive regulation of keratinocyte migration (9)
